microRNA set: Rnf220
Species: Mus musculus
Database: miEAA, miRTarBase mature

microRNAs (2):
mmu-miR-17-5p mmu-miR-223-3p
